Organism: Homo sapiens
Source: miEAA, miRTarBase mature

microRNAs (12):
hsa-miR-199a-5p, hsa-miR-199b-5p, hsa-miR-2355-5p, hsa-miR-4302, hsa-miR-4424, hsa-miR-455-5p, hsa-miR-4713-5p, hsa-miR-5011-3p, hsa-miR-629-3p, hsa-miR-6815-3p, hsa-miR-6867-3p, hsa-miR-7-5p

microRNA set: ZNF625
